primary coenzyme Q10 deficiency 1
Saccharomyces cerevisiae S288C, Alliance of Genome Resources disease annotations

A primary coenzyme Q10 deficiency that has material basis in an autosomal recessive mutation of the COQ2 gene on chromosome 4q21.22-q21.23.

Identifier: DOID:0070238
Synonyms: coenzyme Q deficiency 1; COQ10D1; CoQ deficiency 1; primary CoQ10 deficiency 1; ubiquinone deficiency 1
Parent terms: is a coenzyme Q10 deficiency disease
Evidence codes: IEA electronic annotation; ISS sequence or structural similarity

Associated genes (1):
- COQ2 (4-hydroxybenzoate octaprenyltransferase): implicated via orthology, IEA based on Coq2 (Dme); IEA based on COQ2 (Hsa) | implicated, ISS based on COQ2 (Hsa) PMID:28044327
